Organism: Homo sapiens
Source: Harmonizome dataset DisGeNET Gene-Disease Associations
Set type: disease
Association: gene-disease associations curated from genetic association studies
Measurement: genetic association by data aggregation from genome-wide association and other genetic association studies

Genes (7):
GP6, HOXA11, PTPN11, MPL, MAP2K1, MECOM, BRAF

Gene list: Amegakaryocytic Thrombocytopenia
Thrombocytopenia related to lack of or severe reduction in the count of megakaryocytes. (Human Phenotype Ontology, HP_0004859)
Link: https://www.disgenet.org/browser/0/1/0/C0398639
